Disease: spinocerebellar ataxia 31
Species: Danio rerio
Database: Alliance of Genome Resources disease annotations
Description: An autosomal dominant cerebellar ataxia that is characterized by late-onset ataxia, dysarthria and horizontal nystagmus, has material basis in repeat expansion mutation in the BEAN1 gene.
Identifier: DOID:0050980
Synonyms: SCA31; spinocerebellar ataxia, 16q22-linked; spinocerebellar ataxia type 31
Parent terms: is a autosomal dominant cerebellar ataxia
Evidence codes: IEA electronic annotation

Associated genes (3):
- bean1 (brain expressed, associated with NEDD4, 1): implicated via orthology, IEA based on BEAN1 (Hsa)
- tardbpa (TAR DNA binding protein a): implicated via orthology, IEA based on TARDBP (Hsa), TBPH (Dme)
- tardbpb (TAR DNA binding protein b): implicated via orthology, IEA based on TARDBP (Hsa), TBPH (Dme)
